microRNA set: cholangiocyte proliferation (GO:1990705)
Species: Mus musculus
Database: miEAA, GO Annotations indirect mature

microRNAs (4):
- mmu-miR-24-3p
- mmu-miR-297a-5p
- mmu-miR-7b-5p
- mmu-miR-362-5p
